GO term: fatty acid metabolic process
Species: Candida parapsilosis CDC317
Database: Gene Ontology annotations
Description: The chemical reactions and pathways involving fatty acids, aliphatic monocarboxylic acids liberated from naturally occurring fats and oils by hydrolysis.
Identifier: GO:0006631
Synonyms: fatty acid metabolism
Parent terms: is a lipid metabolic process; is a monocarboxylic acid metabolic process
Child terms with annotated genes: long-chain fatty acid metabolic process (1); fatty acid biosynthetic process (12); fatty acid catabolic process (4); lipoate metabolic process (1); fatty acid oxidation (3); unsaturated fatty acid metabolic process (4)
Aspect: biological process
Evidence codes: IEA electronic annotation

Genes annotated directly: acts upstream of or within, IEA (4):
- CPAR2_807710 (uncharacterized protein)
- POX1-3 (acyl-CoA oxidase)
- PXP2 (Pxp2p)
- CPAR2_807720 (uncharacterized protein)

Further genes annotated to more specific terms (13):
- ACC1 (acetyl-CoA carboxylase)
- ACP1 (Acp1p)
- ACP12 (acyl carrier protein)
- CEM1 (fatty acid synthase)
- CPAR2_106260 (uncharacterized protein)
- FAD2 (Fad2p)
- FAD3 (Fad3p)
- FAS1 (tetrafunctional fatty acid synthase subunit)
- FAS2 (trifunctional fatty acid synthase subunit)
- LAB5 (putative lipoate synthase)
- OLE1 (stearoyl-CoA 9-desaturase)
- OLE2 (Ole2p)
- PPT2 (holo-)
